# positive regulation of tumor necrosis factor production

Organism: Homo sapiens
Source: Harmonizome dataset GO Biological Process Annotations
Set type: biological process
Association: gene-biological process associations from curated gene annotations
Measurement: association by literature curation

Any process that activates or increases the frequency, rate, or extent of tumor necrosis factor production. (Gene Ontology, GO_0032760)

Genes (44):
- CLU (clusterin)
- FCER1G (Fc epsilon receptor Ig)
- PIK3R1 (phosphoinositide-3-kinase regulatory subunit 1)
- HLA-E (major histocompatibility complex, class I, E)
- IL23A (interleukin 23 subunit alpha)
- ARHGEF2 (Rho/Rac guanine nucleotide exchange factor 2)
- CD2 (CD2 molecule)
- CARD9 (caspase recruitment domain family member 9)
- TIRAP (TIR domain containing adaptor protein)
- CCL3 (C-C motif chemokine ligand 3)
- TLR4 (toll like receptor 4)
- PYCARD (PYD and CARD domain containing)
- TLR1 (toll like receptor 1)
- TWIST1 (twist family bHLH transcription factor 1)
- CCL19 (C-C motif chemokine ligand 19)
- RIPK2 (receptor interacting serine/threonine kinase 2)
- TICAM1 (TIR domain containing adaptor molecule 1)
- CD14 (CD14 molecule)
- CCL2 (C-C motif chemokine ligand 2)
- MAVS (mitochondrial antiviral signaling protein)
- AZU1 (azurocidin 1)
- ARFGEF2 (ARF guanine nucleotide exchange factor 2)
- THBS1 (thrombospondin 1)
- SPON2 (spondin 2)
- RIPK1 (receptor interacting serine/threonine kinase 1)
- ISL1 (ISL LIM homeobox 1)
- TLR9 (toll like receptor 9)
- NFATC4 (nuclear factor of activated T cells 4)
- FADD (Fas associated via death domain)
- NOD2 (nucleotide binding oligomerization domain containing 2)
- CCR2 (C-C motif chemokine receptor 2)
- TNFRSF1A (TNF receptor superfamily member 1A)
- CD36 (CD36 molecule (CD36 blood group))
- LBP (lipopolysaccharide binding protein)
- IFNG (interferon gamma)
- TLR3 (toll like receptor 3)
- PF4 (platelet factor 4)
- TNFRSF8 (TNF receptor superfamily member 8)
- TLR2 (toll like receptor 2)
- NOD1 (nucleotide binding oligomerization domain containing 1)
- HSPB1 (heat shock protein family B (small) member 1)
- SASH3 (SAM and SH3 domain containing 3)
- JAK2 (Janus kinase 2)
- IL12B (interleukin 12B)

Link: http://amigo.geneontology.org/amigo/term/GO:0032760
